# prenylation

Organism: Drosophila melanogaster
Source: Gene Ontology annotations
Aspect: biological process
Evidence codes: IEA electronic annotation

The covalent attachment of a prenyl group to a molecule; geranyl, farnesyl, or geranylgeranyl groups may be added.

Genes annotated directly (2):
- Fntb (Farnesyl transferase beta subunit): involved in, IEA
- RabGGTa (Rab geranylgeranyltransferase subunit alpha): involved in, IEA

Identifier: GO:0097354
Parent terms: is a metabolic process
